Organism: Homo sapiens
Source: ChEA3 tissue library, urinary
Content: genes co-expressed with the factor in samples of this tissue

Co-expressed genes (300):
NKX6-3, PNMA5, OXTR, NXF2B, RPL10P15, MOK, LY6K, GAGE2A, AC016708.2, AXL, RNASEH1P2, SF3B4, AC012512.1, UNC93B5, NEK2P4, MKX, USP7, INSYN2B, FAM167A, RNF182, COMMD1, GAGE12J, MED15P8, ESX1, RP11-543P15.1,
CLEC2L, RBM24, DAQB-143M3.10, FOSL1, RSU1P1, SLC25A24P2, UNC93B2, TYMS, AC008268.2, GNRHR2P1, RP11-125O5.2, NXF2, COTL1, DTNBP1, WNT5B, PLPBP, TUBB6, PHF19, NF1P8, RP5-961K14.1, RP11-159J3.1, ERLIN2, RWDD4P2, CKAP2L, RP11-433A19.2,
MAGEA1, ARHGEF2, IGFBPL1, HDGF, SAP25, TPM3, GPAT2, TUBB8B, TEAD4, CAP2, VIM, HMSD, MCUR1, SMG5, TMEM186, SNRPEP6, FGF5, FMN2, SNRPGP2, CTAG2, MARCHF4, UAP1, MYOD1, IQGAP3, FHP1,
RFLNA, PARP4P1, RUMY3, FZD2, MRPL9, LMNA, HMGA1P1, SAGE1, PRUNE1P1, RP4-613B23.5, CKS1B, ODAD2P1, ERCC2, FAM178B, TP53TG3E, KIRREL3, UBQLN4, HSPA8P1, FSD1, MAGEA5P, RP11-388K12.3, VENTXP5, AC073610.5, SYDE1, TMPRSS15,
VPS72, HSPA8, ATP5MC1P4, CENPIP1, DEK, RP11-453D16.2, RPSAP53, NOL7, RP11-512M8.5, BTN1A1, SLC10A4, LMNB2, MTCO1P42, SLCO1B7, UBE2SP1, AC243734.1, HJURP, ATP5F1AP2, C2orf69P3, CH17-262O2.1, HMGB2, MAGEA10, MAGEA6, RP11-364B14.3, CDCA8,
AC006011.4, SMPD4, CT45A5, RPL39P5, CYP4F27P, RP11-466G12.2, SRGAP2D, GRAMD4P8, POLR3C, MED15P4, C5orf58, DUSP12, NUP153, RP11-321N4.5, RNASEH1P1, NDC80, TDRD9, RP11-109L13.1, MAP3K14, SMG9, EIF4A1P4, USP14, AC254952.1, PSRC1, RP11-702C7.1,
ZC3H7A, TOE1, IPO5, ANKRD33B, GPR3, B4GALNT1, SAP130, RP11-474G23.1, PSMD4, AC090498.1, GPATCH4, AFAP1, FOXM1, TUBA1C, CSTF2T, DAW1, RP11-281P11.1, NUP62, SUMO1P3, RPL36AP45, THBS2, PRDM8, IMP4, SNX18P7, IL37,
SV2A, LLFOS-48D6.2, AC018738.2, AC243687.1, GLI2, CT45A1, TULP3, SLCO1B3, RP11-680G24.4, CAND2, ACTB, CCDC85B, FBLN2, CT45A10, CTB-63M22.1, RP11-34P1.2, PHETA2, RAB35, CDCA3, NBPF6, PKN3, AC002398.9, CDKN2C, PRTFDC1, AC138035.3,
RP11-831H9.11, C4orf46, NUF2, CDKN2A, KIFC1, RP11-589F5.4, OR4F2P, CARHSP1, RAB3B, WDR18, RP11-528A10.1, AC006386.1, AC012005.1, KLF16, CTB-60B18.15, MAGEA3, CLSPN, SAC3D1, AL021546.6, PLAAT1, ILF2, RBM17, CAVIN1, ELOVL2, NUBP1,
MYO3A, DAP3, POC1A, DAMA-236L13.20, AC009237.17, AC009238.7, PRCC, RP11-134E15.2, CDCA4, TUBA1B, ZFP57, SSR2, ARHGAP11A, LGALS1, TMEM39B, NCAPD2, KIF24, RRP9, PRDM13, TDRKH, SNRNP200, RASSF1, HNRNPD, SART1, CCNF,
EHD1, RUVBL2, CDC20, CRTC2, POLRMTP1, CHST10, C11orf68, LRIG1, RUMY2, ACTN4, TMX2-CTNND1, EIF4EP2, IFRD2, MAP4K4, RP11-315O8.1, PSMB4, GRIK4, E2F3, PTPN20CP, KNSTRN, RP11-536C10.13, ELAVL2, KIF20A, FIBP, RP11-234B24.6,
NRM, CDKN3, SHC1, AC114776.1, UHRF1, SF3A3, RP11-549A6.1, LDHAP3, C1QTNF2, KATNBL1P3, CYP4F34P, TBC1D7, HAX1, RUSC1, GAGE1, TPX2, COL6A1, RANBP9, GS1-542M4.3, NUDC, ETV5, HPCAL1, RBM8A, EBLN1, CCT3

Transcription factor: BRF2 (BRF2 general transcription factor IIIB subunit)
